# Immune deficiency familial variable

Organism: Homo sapiens
Source: Enrichr library Rare Diseases AutoRIF ARCHS4 Predictions
Set type: genes associated with a disease
Resource: https://amp.pharm.mssm.edu/geneshot/

Genes (200):
ABCA7, ABTB1, ADA2, ADAM8, ADCY7, ADGRE2, ADGRE5, AKNA, ALOX5, AOAH, AP5B1, APBB1IP, APOBR, ARAP1, ARHGAP25, ARHGAP27, ARHGAP30, ARHGAP4, ARHGAP45, ARHGAP9, ARHGEF1, ARPC1B, ARRB2, BCL3, BTN3A1,
C5AR1, CASP4, CCDC88B, CCR1, CD37, CD4, CD48, CD53, CDC42SE1, CFP, CORO1A, CORO7, CSF2RB, CSK, CTSS, CYBA, CYTH1, CYTH4, DEF6, DENND1C, DOCK2, DOCK8, DOK3, DPEP2, EFHD2,
EHBP1L1, EHD1, ELF4, EVI2B, FERMT3, FGD2, FGD3, FGR, FMNL1, GBP2, GMIP, GNAI2, GPSM3, GRK2, GRK6, HCK, HCLS1, HLA-A, HLA-B, HLA-C, HLA-DRB1, HLA-E, ICAM3, IKZF1, IL10RA,
IL16, IL17RA, IL4R, IL6R, IRF1, IRF5, IRF9, ITGAL, ITGAM, ITGAX, JAK3, KLF13, LAPTM5, LCP1, LCP2, LGALS9, LILRA6, LILRB1, LILRB2, LILRB3, LITAF, LRCH4, LRRC25, LSP1, LYN,
MAN2B1, MGAT1, MOB3A, MPEG1, MX2, MYD88, MYO1F, MYO1G, MYO9B, NADK, NBEAL2, NCF1, NCF1B, NCF1C, NCF2, NCF4, NCKAP1L, NFAM1, NFKB2, NINJ1, NLRC5, NOD2, OGFR, OSCAR, PARP10,
PARVG, PIK3AP1, PIK3CD, PIK3R5, PILRA, PLCB2, PLEKHO1, PLEKHO2, PPM1M, PPP1R18, PRKCD, PSD4, PSTPIP1, PTAFR, PTK2B, PTPN6, PTPRC, RAC2, RASAL3, RASGRP2, RASSF5, RELB, RELT, RGS14, RHOG,
RIN3, RNF19B, RPS6KA1, RUNX3, SAMHD1, SASH3, SBNO2, SECTM1, SELPLG, SH3BP1, SHKBP1, SIGLEC9, SIPA1, SLC15A3, SLC43A2, SMAP2, SPI1, STAT6, STX11, STXBP2, SUN2, SYK, TAGAP, TAP1, TBXAS1,
TCIRG1, TEP1, TFEB, TGFB1, THEMIS2, TLR2, TLR8, TMC6, TMC8, TNFAIP2, TNFRSF14, TNFRSF1B, TNIP1, TRAF1, TRIM22, TRIM25, TYK2, TYMP, UNC13D, UNC93B1, VASP, VAV1, VSIR, WAS, WIPF1
